Organism: Mus musculus
Source: miEAA, NPInter mature

microRNAs (18):
- mmu-miR-297a-3p
- mmu-miR-297b-3p
- mmu-miR-297c-3p
- mmu-miR-448-3p
- mmu-miR-466a-3p
- mmu-miR-466b-3p
- mmu-miR-466c-3p
- mmu-miR-466d-3p
- mmu-miR-466e-3p
- mmu-miR-467a-3p
- mmu-miR-467b-3p
- mmu-miR-467d-3p
- mmu-miR-467e-3p
- mmu-miR-467g
- mmu-miR-665-3p
- mmu-miR-669f-3p
- mmu-miR-669k-3p
- mmu-miR-669m-3p

microRNA set: Wdr76
